# regulation of cell division (GO:0051302)

Organism: Caenorhabditis elegans
Source: WormEnrichr library GO Biological Process 2018
Set type: genes annotated to a Gene Ontology biological process

Genes (39):
ceh-20, mom-1, bed-3, wrm-1, pop-1, toe-2, hlh-14, cye-1, lin-18, apr-1, npp-1, cki-1, cdk-2, ipla-1, egl-27, cyd-1, him-6, cpg-1, sys-1, cpg-2, hmp-2, cki-2, air-2, nob-1, tba-2,
lin-39, frk-1, gld-2, unc-22, tba-1, psa-3, ostd-1, air-1, dpl-1, fzr-1, lin-17, gon-4, elf-1, lin-35
